Gene set: PMC6523349 F4
Species: Homo sapiens
Database: Enrichr library PFOCR Pathways 2023
Study: PMC6523349
Set type: genes read from a pathway figure of a published paper
Resource: https://pfocr.wikipathways.org/

Genes (10):
AR, ETV1, ETV4, ETV5, EZH2, LATS2, MST1, PTEN, SMAD4, TAFAZZIN
